GO term: negative regulation of antigen processing and presentation of peptide or polysaccharide antigen via MHC class II
Species: Homo sapiens
Database: Gene Ontology annotations
Description: Any process that stops, prevents, or reduces the frequency, rate, or extent of antigen processing and presentation of antigen (peptide or polysaccharide) via MHC class II.
Identifier: GO:0002581
Synonyms: down regulation of antigen processing and presentation of peptide or polysaccharide antigen via MHC class II; down-regulation of antigen processing and presentation of peptide or polysaccharide antigen via MHC class II; downregulation of antigen processing and presentation of peptide or polysaccharide antigen via MHC class II; negative regulation of peptide or polysaccharide antigen processing and presentation via MHC class II
Parent terms: is a negative regulation of antigen processing and presentation; is a regulation of antigen processing and presentation of peptide or polysaccharide antigen via MHC class II
Regulates: negatively regulates antigen processing and presentation of peptide or polysaccharide antigen via MHC class II
Child terms with annotated genes: negative regulation of antigen processing and presentation of peptide antigen via MHC class II (2)
Aspect: biological process
Evidence codes: IDA direct assay

Genes annotated directly (1):
- THBS1 (thrombospondin 1): involved in, IDA PMID:16882710

Further genes annotated to more specific terms (2):
- HLA-DOA (major histocompatibility complex, class II, DO alpha)
- HLA-DOB (major histocompatibility complex, class II, DO beta)
